ZNF318 (zinc finger protein 318)
Homo sapiens, ChEA3 tissue library, upper GI

Content: genes co-expressed with the factor in samples of this tissue

Co-expressed genes (300):
RP5-867C24.1, CTD-2375G15.1, RP11-192C21.1, AK4P1, RPL31P7, METTL15P3, CH507-152C13.4, RPL7AP15, RP11-77G22.2, GOLGA8UP, THAP5P1, SPDYE4, EIF5A2P1, RPL23AP15, OMD, ZFRP1, CTB-52I2.4, RP11-319C21.1, AL356053.1, AP000866.1, RP11-983G14.3, NPM1P27, ATXN7L2, RPS8P10, AC011043.2,
AC011841.1, SLC9C2, MALRD1, PLA2G2A, ZNF304, MTHFD1L, MFAP3, RP11-478C6.2, ITPRIP, FOXJ3, NCAPD3, PDCL, ZNF454, TRIM21, TM9SF4, RP11-321N4.5, RPSAP61, TUBGCP3, HP1BP3, TASOR2, CD72, AP4E1, ASXL2, RALGAPA1, RP11-474G23.1,
PCDHB6, STYXL2, LMBRD2, CHST3, GTF3C1, GINS1, SIN3B, DYRK1A, GGA3, RAVER1, CLDN9, CUL4B, OR7E128P, SLC27A2, TCFL5, ZNF614, ARFGEF2, PRPF6, SSRP1, MSX2, VARS1, SEPTIN9, DOK7, DYNC2H1, PIP5K1A,
SLC38A12, PDCL3P4, RPSAP9, NCAPG2, PSMD1, UAP1, RPL7AP10, ARHGEF7, HEATR5B, ZNF146, MAGEA10, ZNF646, PPEF1, CORO2A, HSPE1-MOB4, ATP5F1B, RP11-420A21.1, DCTN1, VPS8, IGSF5, H3P44, TMEM143, CS, RP11-1396O13.2, HIGD1AP17,
AC098824.6, RHOBTB2, FAM199X, CTD-2186M15.1, KATNBL1P6, DPEP1, ZDHHC23, RP11-175P19.2, RP11-382N13.1, PBRM1, SOAT1, RP11-79D8.2, GJB7, SGTA, YEATS2, PKD1P6, ULK2, SCARB1, SENP6, SAP25, ARPIN, LUZP4P1, RPSAP69, PTPRA, GANAB,
RPL12P8, PRPF3, AHCYL2, LRFN3, S1PR5, RP1, AC026348.1, CNOT11, WNK1, HYOU1, HNRNPA1P10, FUBP1, CORO1C, UTP20, TMEM135, VPS39, HECTD3, VPS13A, DHX40, NBAS, ZNF859P, USP43, CTD-2083E4.5, CTSA, RP11-109L13.1,
TRIP12, C11orf68, FAT1, MTREX, RP11-598P20.3, BPNT2, TMEM174, SLC25A31, HSPE1P25, RSPH10B, RPS2P44, MYCBP2, GTF2H3, ERVMER34-1, SNRNP200, RAD21, GCSAM, LRRC20, SYS1, RP11-481N16.1, FTH1P3, FAM120AOS, ACLY, CSDE1, GORASP2,
BEST4, TMEM190, DGCR2, CFAP91, RP11-569A2.2, CIB4, NHSL3, CD164L2, BAIAP2, TNIP2, GTF2IP4, NUP205, PTPN12, NPM1P52, AC104076.2, ATP13A3, TAS2R18P, TPR, MSH6, PRKDC, PHF8, NSD1, DCLRE1A, AC133965.1, DCHS1,
AC011290.5, KIAA0753, DAZAP1, HSP90B1, C1GALT1, RP11-21M7.2, CAMSAP2, RP11-340I6.4, UHRF2, SLC16A6P1, IQGAP3, ERMP1, OTUD1, ZKSCAN8, CCDC17, UBQLN1, LRRIQ1, EIF3A, HCFC1, MLH1, HNF4G, GTF3C4, MYOF, PTPN11, SETX,
PRR22, BIVM-ERCC5, AARS1, TNXA, CCNG1, PRPF8, ZBTB34, TULP1, MFN2, AL109923.1, SQLE, RPL35AP31, RP3-468K18.6, RPS27AP3, SLC25A5, DNAI1, ACSS1, IQGAP1, DRC4, DNAH10, ABHD12, EPB41L4B, EMILIN3, ASCC3, GOLGA1,
ATXN1L, GOLGA8H, XPO7, CDH12P2, LRRC71, CNOT1, CLTC, PRRC2B, SPTBN1, RNF169, RPL22P22, ERLIN1, EIF4G1, ARHGAP21, ITPRID2, IFIT3, NSUN2, ADGB, GTF2I, RP11-175B9.2, ALMS1, ADAR, SLC9C1, NDE1P2, CES1,
AC125232.1, NUP160, ZFYVE9, R3HCC1L, PTK2, RRN3, GDI2, ADAM10, CPN2, CHD1, TRMT61B, UAP1L1, MINDY4, AADAC, RP11-835E18.4, PKDREJ, HNRNPU, HNRNPK, LMNB1, NDC1, CDKAL1, RPTOR, APP, SFTPD, FCRL3
